Organism: Gallus gallus
Source: miEAA, miRBase Cluster precursor

microRNAs (2):
gga-mir-133a-1, gga-mir-1a-2

microRNA set: chr2 102812734 102815944
